# ZBTB45 (zinc finger and BTB domain containing 45)

Organism: Homo sapiens
Source: ChEA3 tissue library, brain
Content: genes co-expressed with the factor in samples of this tissue

Co-expressed genes (300):
PPDPF, RAB1B, CNIH2, CCDC85B, ATP6V0C, USF2, ABHD17A, BTBD2, COPE, OAZ1, GNB2, BSG, LRRC4B, ARHGDIA, MAZ, UBE2M, STUB1, ATXN2L, PCSK1N, CLPTM1, EPN1, RTL8C, AP2A1, FSCN1, CFL1,
ABHD8, NUCB1, PRR36, RNF126, SCAF1, GUK1, ARF5, MIF, STMN3, TGFBR3L, GRINA, ASPHD1, FBXL19, GPX4, RAB11B, PPP1R9B, MLF2, CTXN1, CAPNS1, TMEM132A, CDK16, MAP1LC3A, ARL6IP4, CDC37, GIPC1,
ZNF358, RAB5C, APLP1, KCNK4, BBLN, NUDC, FBXW5, DVL1, GSK3A, TMEM240, ADIRF, MAPK8IP1, VPS51, RNF187, EEF2, UBALD1, RAB3A, EVI5L, DLGAP4, AKT1S1, IRF2BP1, ATP6V0E2, NHERF2, PRKACA, HGS,
TMEM259, EHD1, FASN, ARF1, INTS1, FKBP8, MAP2K2, PALM, LRP3, NEURL4, AP3D1, PNPLA6, KLC2, GNA11, SUPT5H, LRRC32, CTSD, DUSP8, PLD3, CLTB, EIF4H, GRK2, SBF1, MRFAP1, AJM1,
PPP2R1A, SRM, RP11-295K3.1, NAPA, CALY, GNAS, RASD1, NSMF, KHSRP, NPDC1, CRTC1, TELO2, ATP13A2, SGTA, RPL28, SCRT1, PTPA, MT-ND1, ZMIZ2, TESK1, LINGO1, PIN1, SHISA4, CADM3, MCRIP1,
DPP7, POLR2A, ATP6AP1, DEFB136, KCNQ2, MAPK3, SCRIB, SLC22A17, PODXL2, STRN4, DGCR2, SLC25A22, GPR137, PRPF19, TMEM151A, CAPN3, AC213203.1, GIT1, CA7, TMEM59L, RNPEPL1, PRRC2A, RIPOR1, PINK1, FBRS,
GAS2L1, RHBDD2, PIP5K1C, BAG6, AP1B1, IGSF8, AGAP3, SH3GLB2, H1-10, RABL6, SMARCB1, GAL3ST2, TTYH1, ACOT7, RALY, GDI1, ATN1, CARMIL2, PANX2, U2AF2, PLPPR2, NACC1, CIC, ABHD12, SNAPC5P1,
RUSC2, SEZ6L2, GPAA1, CD81, CAPN1, RUSF1, ATXN7L3, GNB1, LY6E, NECTIN1, SUN2, LA16C-60H5.7, PSMD3, EIF5A, TMEM184B, TFPT, MAF1, TP53TG3D, KCNJ4, DMBT1, HPCAL1, FKBP4, CACNG7, TMEM139, TMEM54,
AP2A2, TNFSF12, MED15, PFKL, LIMK1, CEP170B, TLE5, KLHDC3, ARL8A, RP11-788A1.1, RNF167, GPR162, ROGDI, SLC75A1, ACTN4, PPP6R1, FAM219A, NACAD, RHBDL1, TBC1D17, PNPLA2, SLC16A11, BIN1, PEBP1, GDF1,
WBP2, REEP2, FLOT1, NDUFS7, FZR1, ZNF865, TMEM129, RNF208, CADM4, CYC1, TNFSF13, PRAF2, VSTM2L, LDOC1, NR1H2, PRKCSH, GRIFIN, FURIN, HSF1, FADS2, BCL2L1, RAB7A, FASTK, GNAI2, PC,
TSSK1B, SLC25A23, ADAP1, LY6H, LMTK3, MBOAT7, PWWP2B, USP5, REG3A, PCBP4, CDK5R2, NRXN2, PPAN-P2RY11, TSC22D4, SPRYD3, AC005041.11, SF3A2, CLCN7, ADGRL1, SREBF2, ADRM1, PHLDA3, YPEL3, PRXL2B, CLIP3,
MARCKSL1, AKT1, NLGN2, MTCH1, SH3BP5L, CIZ1, SPATA2L, CDC42EP1, PPP1R12C, NDST1, XAB2, CTDNEP1, NAPRT, ZER1, ASCL5, AC007325.2, EGFL7, SEMA6B, HNRNPUL1, DRAP1, SZRD1, ITM2C, MAPK8IP2, PITPNM1, VWA1
